Organism: Schizosaccharomyces pombe
Source: Gene Ontology annotations
Aspect: biological process
Evidence codes: IBA biological aspect of ancestor; IC inferred by curator; IEA electronic annotation; IMP mutant phenotype; ISO sequence orthology; ISS sequence or structural similarity

Genes annotated directly (9):
- ale1 (MBOAT family O-acyltransferase): involved in, IC
- cho1 (phosphatidyl-N-dimethylethanolamine N-methyltransferase): involved in, IMP PMID:9755189; IEA; IBA
- cho2 (phosphatidylethanolamine N-methyltransferase Cho2): involved in, IBA; IEA
- eki1 (choline kinase): involved in, IBA; IEA
- ept1 (CDP-alcohol phosphatidyltransferase class-I family protein): involved in, ISO
- gpc1 (transporter): involved in, IBA
- psd1 (phosphatidylserine decarboxylase Psd1): involved in, ISS
- psd2 (phosphatidylserine decarboxylase Psd2): involved in, ISS
- psd3 (phosphatidylserine decarboxylase Psd3): involved in, ISS

Further genes annotated to more specific terms (1):
- pcy1 (cholinephosphate cytidylyltransferase)

GO term: phosphatidylcholine biosynthetic process
The chemical reactions and pathways resulting in the formation of phosphatidylcholines, any of a class of glycerophospholipids in which the phosphatidyl group is esterified to the hydroxyl group of choline.
Identifier: GO:0006656
Synonyms: phosphatidylcholine anabolism; phosphatidylcholine biosynthesis; phosphatidylcholine formation; phosphatidylcholine synthesis
Parent terms: is a phosphatidylcholine metabolic process; is a glycerophospholipid biosynthetic process
Child terms with annotated genes: CDP-choline pathway (2)
